Organism: Homo sapiens
Source: Enrichr library PFOCR Pathways 2023
Set type: genes read from a pathway figure of a published paper
Resource: https://pfocr.wikipathways.org/

Genes (11):
AKR1C18, AKR1C2, AKR1C21, AKR1C3, CYP11A1, CYP17A1, HSD17B3, HSD3B1, HSD3B2, RDH5, SRD5A1

Set: PMC2939298 F1
Study: PMC2939298
